Relations of Homo sapiens SOX15 in MSigDB transcription factor motif sets, through Pathway Commons

SOX15 has its expression controlled by ATP12A; CRX; ELK1; ESR1; FOXA1; FOXI1; GATA1; GFI1; MAZ; MYOD1; PAX4; PITX2; RORA; RXRA; RXRB; SPZ1; TCF3; TFAP4; VDR; ZIC2.